Transcription factor: SP140L (SP140 like nuclear body protein)
Species: Homo sapiens
Database: ChEA3 tissue library, breast
Content: genes co-expressed with the factor in samples of this tissue

Co-expressed genes (300):
CASP8, LRMDA, C17orf75, RILPL2, DRAXIN, RP11-111M22.2, CCDC32, ZNF556, C2orf92, ANXA13, DNAH9, ZNF383, LAT2, ZNF793, SLC26A8, LRRTM4, NIBAN3, CA5A, FCRL2, MORN3, ZNF506, ZBTB8B, ZNF554, ZNF583, PPP5D1P,
SLC27A5, RASEF, IDO2, APOBEC3D, MTO1, PSPN, XKR4, CCNB3P1, SMG1P7, LAIR1, RNF125, SLC24A4, IGHVII-30-43, TMEM236, HINFP, TLR10, GCNT3, SNX29P2, FAM153B, AICDA, RFTN2, TRIM69, RAD51D, HVCN1, DUSP28,
EBPL, FBXL18, ZNF345, DUX4L19, TRMT9B, AP4S1, ZNF665, ASB18, ABHD18, OR7D2, CT476828.21, CT476828.5, HYKK, RASGRP3, ZNF490, NMNAT1, DAPK2, RP11-231P20.2, NOS1, PLA2G4C, RP1-34L19.1, CYP3A5, CASP10, DUX4L18, LCTL,
SCIMP, ASPA, RP11-252A24.2, TCEANC2, TRIM73, LRRC57, WHAMM, PLCXD1, RP11-730A19.5, TMEM116, KCNE1, DPY19L2P2, IGHVII-20-3, RPS6KA5, ACBD7, ZNF429, ZNF713, CASP16P, FBXO48, ACOT11, MRPS17P1, OLA1P3, RP11-74M13.4, KIR3DX1, DMBT1L1,
SAG, SLC35E3, ZNF843, C2CD3, TNFRSF9, ZKSCAN3, VAV1, RP11-169L17.3, EFCAB11, HECW1, KLRD1, HYAL4, LRRC36, SLCO1A2, AC025335.1, DLEU1, RHBG, BNIP3P28, GTF2IRD2, SLC2A5, CRX, CHST12, LRTOMT, SCAI, MYT1L,
IZUMO1, SP100, SLC4A5, GPR82, AC156455.2, ATP1A4, VSIG1, DNAH7, OPRD1, NANOG, MCF2L2, HSD17B2, RASGRP4, RP11-308D16.2, MTND2P12, NQO2, TRMT10B, ZNF774, MSANTD1, ZNF674, AC008132.13, ZNF726, ATCAY, ZNF154, AIRE,
THAP6, SFI1, GTF2IP7, SMIM31, FAM221B, CCDC163, CACNB4, CCDC180, ONECUT3, ABCB5, SLC12A5, ZNF716, PKNOX1, IL12RB1, CA14, ABRAXAS1, HELB, CTD-3088G3.8, CYB5R5, ZNF283, SLFN12L, RP11-208P4.1, PRND, ZNF835, FAM161A,
PSTPIP1, RP11-307A17.2, BRDT, FAM90A24, SLC44A3-AS1, RP11-10O17.1, TMEM266, MEI1, RP5-1000K24.2, ZNF891, TBC1D27P, IGSF6, CNBD2, C2orf81, CHST6, ZNF620, GBP4, ZNF321P, CHRNA7, ZNF850, LYRM4, MTFMT, FAM90A12, ZNF70, DHODH,
FERRY3, ZBTB25, NLRP12, TCF23, PAAF1, SSBP2, MITD1, ARL11, MS4A10, CTC-281F24.3, RP11-455G16.1, EFHC1, ZNF483, AP006285.1, AP006285.2, CFAP68, LILRA5, ZNF19, CLNK, ORAI2, TTC34, ZNF829, GALR1, C5AR2, RDH16,
GEMIN6, PRDM7, RP11-339B9.1, CC2D2A, TRIM22, KSR2, SLC30A4, ZFP14, ZNF385C, SPN, FRMPD1, NCKAP1L, ZNF766, SPINK1, NPAP1, CECR7, ART4, POU6F2, TMEM138, ZNF549, BCL2L14, DNAL1, ANKRD62, RP11-2I17.1, NICN1,
RP3-499B10.3, NPFFR1, PTPN7, TNFAIP8, CRYBB2P1, LRRC74B, LINC02898, ARHGAP42P5, TSLIG3C, RP11-809N15.3, NPAP1P3, SCN3B, TMEM132B, CCR4, METTL2B, HTRA4, RP11-570L14.1, RP11-382D8.5, RILPL1, DNAAF1, CNR2, ZNF225, HMGB1P39, ST3GAL2, SLC7A14,
IZUMO2, AS3MT, RP11-192H23.4, GCK, YIPF4, FCAR, DNAH3, NPHP1, CFAP92, ZNF285, CCL16, MOGAT3, KCTD19, RP1-296G17.3, ZNF675, OPA3, FGF22, PKD1L2, CDH8, INO80C, WDR31, DDX25, SCML4, MRPS5, SPMIP5
